# GATA2 (GATA binding protein 2)

Organism: Homo sapiens
Source: ChEA3 tissue library, osteoblast
Content: genes co-expressed with the factor in samples of this tissue

Co-expressed genes (300):
RP11-134F2.7, MRPS36P1, MTCO1P2, RSPO4, PSG10P, SSTR1, SNRPEP2, ATP5F1EP2, RP11-169K16.8, DMRT2, RP11-46D6.4, PSG8, NOP56P1, STK24P1, CTD-2410N18.5, RP11-805F19.4, PHF5AP1, RP11-461G12.2, TERT, RPL39P5, AC009065.1, RP11-831H9.11, LGMNP1, TRHDE, DLL4,
EEF1A1P1, RPS15P5, PSG11, HSP90AA6P, RPSAP53, MT1B, EIF2S2P4, ISL1, GLRXP3, RPSAP63, SNRPGP2, RP11-302M6.4, GOT2P3, RP11-159J3.1, TMEM252, CNN2P1, SINHCAFP3, FAM167A, AC018738.2, RP11-815N9.2, TBX2, PSG5, RP11-64K7.1, PSG4, RPL12P26,
PSG6, GOT2P2, LYPD3, KRT8P18, RPL26P3, SST, RP11-325O24.5, EIF4A1P4, KRT19P1, ZNF536, CTD-2545G14.7, OR1A2, RCC2P5, RPL3P2, REN, CPXCR1, HMGB1P42, TRAT1, RP11-333A23.2, PCDH8, CTA-351J1.1, PSG7, PSG9, SLC25A5P1, UCN2,
TMA16P1, TBX3, NRBF2P1, LCE2A, SUCLA2P1, DNAJA1P2, RPS3AP39, MT1M, AL021546.6, TRNP1, HOXC11, FRMD3, RP11-345J13.1, AC016739.2, EEF1A1P36, TMED10P2, ANKRD19P, MT1X, RAD51L3-RFFL, LA16C-3G11.7, HNRNPA1P26, TFAP2A, HSPA9P1, YBX1P6, SPHKAP,
RP11-158N24.1, HNRNPA1P69, NPM1P40, TOR4A, WTAPP1, HMGA1P1, RPS16P8, AC002069.5, ID1, LRRC38, SERPINH1P1, EIF4EP3, ADRA1D, POTEJ, RPL23AP97, RP11-466J24.1, CYCSP39, NACA3P, EEF1A1P10, SLC35F3, PSPC1P2, PROB1, CCDC71L, HOXD12, RP11-424C20.2,
VAT1L, ACTBP9, RP11-107F6.4, TLNRD1, CH17-12M21.1, AC007919.18, HNRNPA1P2, HNRNPCL4, ABHD17AP9, AVP, CASP3P1, CBX1P4, CTD-2533G20.1, MIMS3P, LCE2B, NDUFB11P1, OR10G5P, PRR13P4, RP1-232L24.2, RP11-170N16.1, RP11-434D2.11, RP11-583F24.6, RP11-598O12.1, RP5-984P4.1, RPL12P48,
RPL21P47, RPL30P10, RPL35AP15, RPS26P56, SAPCD2P2, TMEM161BP1, TRBV11-3, ZNF92P2, LINC00265-3P, C2orf69P2, CHCHD3P2, HSPD1P15, KB-1090H4.2, DOCK2, NOP56P3, GAL, RP3-337H4.6, RPL5P8, MSMP, DYNLL1P6, RP11-262M14.2, NOG, MMP1, RP11-451F20.1, NPM1P23,
HELZ2, CNN2P4, PSMC1P2, IL17RA, PTBP1P, KYNUP1, RP11-195C7.2, ZDHHC23, SLX1B, ACKR4, RPS8P10, MEMO1P3, RP11-18B16.1, RP11-274E7.2, RP11-45H22.1, RP11-983G14.3, GPX1P2, LTO1, CTD-2073O6.1, GPR4, AC037459.4, IVL, FAM110A, EIF4BP2, RPSAP48,
OGFR, FAM86GP, RPS26P43, PSG3, CTD-2574D22.6, CGA, TBX5, ACTBP2, EEF1A1P4, RP11-385M4.3, HOMER3, REXO1, SUPT16HP1, CRISP3, MTND1P35, OR1L3, RP11-79P5.10, HIC1, RP11-77K12.1, EEF1GP1, RPSAP23, HOXD13, RPL15P20, PARP4P2, ATP5PDP1,
EEF1A1P19, CTC-232H10.1, LLFOS-48D6.2, HBZP1, PPP1R2C, PRLR, AKR1B1P7, MAGEC2, CTSL3P, LDHAP3, RP11-175E9.2, PRSS1, EEF1A1P14, CIDEB, COL7A1, GRIN2D, SNX19P2, RP4-595K12.1, AC019097.7, EEF1A1P17, CTC-360G5.8, RAB4B-EGLN2, HMGB1P47, TFPI2, ACTBP8,
SDCBP2, CUL1P1, HBD, TBX4, RP13-88F20.1, CPXM2, RP11-564A8.4, RP11-457D20.1, IL4I1, RPL18AP16, AC096579.13, RP1-203P18.1, PHB1P3, ACTBP11, ALDOAP2, CAMK2N1, SIRPAP1, MMP3, OLFM4, CHRM2, CLEC11A, TSPY5P, PGM5P4, CH17-478G19.2, RPL21P127,
ACTG1P21, PRKG2, MYD88, RP3-509I19.1, PRKAR2B, AC002310.13, BMPR1AP2, RP11-8J23.1, EEF1A1P7, RP4-612B15.2, RP11-553N16.1, RP4-641G12.4, RPL36A-HNRNPH2, CAPN15, MT1H, RP11-1029M24.1, SALL1, CH17-385C13.2, ACTG1P12, ZC3H4, AC022182.2, RP11-174O3.1, CTD-2140B24.4, AC091654.7, MTND4P12
